# Zkscan5 (zinc finger with KRAB and SCAN domains 5)

Organism: Mus musculus
Source: DoRothEA, low-confidence levels D and E
Confidence scale: A (highest, curated) to E (lowest, predicted from motifs or co-expression)

Confidence E, positive mode of regulation (377):
Aptx, Atg4c, Lman2l, Cdc40, Parg, Actr6, Bcdin3d, Zfp94, Zfp74, Trip4, Mettl13, Fam161b, Gpatch11, Apc, Gnpda1, Srrd, Mtmr9, Zfp426, Med17, Cep97, Rpgrip1l, Rnf41, Mto1, Ints7, Gfm2,
Zfp37, Srbd1, Ube3b, Trim23, Slc4a1ap, Mtrfr, Tdpoz7, Mtnap1, Vma12, Ints12, Mios, Mtf1, Vipas39, Ctcf, Cep76, Baz1b, Slc39a9, Rtca, Tyw3, Crnkl1, Zfp879, Ubxn2b, Zbtb6, Exd2, Mterf1b,
Cmtr2, Tasor, Tirap, Trim68, Pip4k2b, Homez, Mga, Bscl2, Phax, Socs6, Tdpoz5, Appbp2, Aasdh, Tefm, Polr3c, Helq, Wdr7, Mrps27, Zmym4, Ncapd2, Snx2, Tyw2, Lig4, Chst14, Rnf20,
Rae1, Tdpoz4, Dctn5, Nmnat1, Dnal1, Ash2l, Larp7, Coil, Fam120c, Pik3r4, Anapc7, Zfp202, Btbd10, Slc35b3, Chmp7, Tdpoz8, Tti1, Bloc1s5, Gin1, Lyrm7, Tdpoz3, Snupn, Golph3l, Rnf34, Tdpoz6,
Scyl3, Zfp830, Fastkd1, Phaf1, Utp14a, Ttf1, Cul2, Spopfm3, Tm2d2, Asb7, Zfp3, Tmem184c, Sbno1, Zfp661, Hif1an, Mettl16, Cog2, C87436, Spopfm2, Tfcp2, Taf8, Fam114a2, Snx11, Zscan12, Kbtbd7,
Rnf185, Zfp329, Tubgcp4, Fam168a, Cep19, Dnajc16, Rars1, Pde6d, Nmt2, Vps50, Zfp623, Nbas, Mtor, Aggf1, Cep104, Trappc3, Fkbp15, Kdm4a, Dnajc13, Zfy1, Spopfm1, Tor1b, Trim37, Togaram1, Zscan21,
Nme6, Hpf1, Ctr9, Trim24, Polr3f, Ccdc77, Trmt1l, Btrc, Rps6kc1, Mtfmt, Psmc3ip, Snx12, Parp3, Cert1, Jkampl, Tmem242, Zfp189, Mis12, Nmt1, Tsn, Utp14b, Racgap1, Mettl6, Zfp180, Parn,
Trip11, Ylpm1, Washc5, Akap10, Dcaf7, Edc3, Ttc9c, Rad17, Brd8, Fam217b, Zcchc9, Pop4, Cdc5l, Zkscan4, Ercc4, Fntb, Vps33a, Ubfd1, Ptcd2, Ap3m1, Tdpoz2, Zfp786, Gtf2e1, Prune1, Ttl,
Klhl12, Casp8ap2, Zfp558, Ppp1r8, Zc3h13, Crot, Ints9, Taf6, Nvl, Timm21, Kifap3, Gle1, Dnajc9, Htra2, Ncoa5, Zw10, Drosha, Ap5m1, Yars2, Lrif1, Wdcp, Arhgef11, Ric8a, Tceanc2, Wdr20,
Ftsj3, Kat14, Qng1, Zc3h4, Akip1, Mrfap1, Pex12, Nsun3, Snap29, Morc2a, Zscan29, Wdr53, Brd7, Bbs10, Alkbh8, Zfp354a, Virma, Gtf3c4, Nkapd1, Fancf, Knstrn, Lzic, Brd8dc, Zdhhc4, Med7,
Jkamp, Saysd1, Trim32, Kctd18, Heatr6, Supt20, Ints8, Adnp, Cnot11, Eya3, Zc3h10, Dclre1a, Vta1, Katna1, AW549877, Zkscan3, Rnf214, Zc3hc1, Brap, Timmdc1, Mtrf1, Denr, Zcchc3, Inip, Elp3,
Nsd1, Mcph1, Ralgapb, Zbtb49, Slc30a6, Alkbh1, Chd8, Lysmd1, Gemin6, Zswim7, Morc2b, Nme7, Zfy2, Rbbp5, Esco1, Msantd4, R3hdm1, Zkscan2, Plpbp, Ckap5, Ttc1, Zfp398, Tdpoz9, Sdf2, Slc7a6os,
Usp39, Klhdc10, Golga1, Rad51d, Cnot4, Cep20, Tbccd1, Mepce, Nsl1, Rmi1, Actr8, Sap130, Kbtbd6, Ric8b, Wdr20rt, Ppp2r5d, Med6, Pknox1, 2310057M21Rik, Kansl2, Obi1, Vps72, Fig4, Tdpoz1, Ncbp1,
Upf2, Med20, Gtf3c3, Gnpat, Ccdc127, Tpp1, Tnpo3, Senp8, Cep89, Rnf14, Sugt1, Chtf8, Ggps1, Zscan20, Dbr1, Ferry3, C2cd3, Ebag9, Dcaf10, Thap1, Dcph1, Cep63, Plrg1, Dync1i2, Fam222b,
Abraxas2, Rundc1, Sir2l1, Washc2, Tti2, Gemin5, Rpap1, Tmed8, Fam193a, Vps26b, Prr14l, Slc25a14, Hars2, Rprd2, Ddx52, Zfp39, Dhx57, Uggt1, Mterf1a, Cdc23, Add1, Zfp174, Fbh1, Dis3l, Llph,
Epc2, Mlh1
